# amine sulfotransferase activity (GO:0047685)

Organism: Homo sapiens
Source: miEAA, GO Annotations indirect mature

microRNAs (1):
- hsa-miR-18a-3p
